Organism: Sus scrofa
Source: Gene Ontology annotations
Aspect: biological process
Evidence codes: IBA biological aspect of ancestor; IDA direct assay; IEA electronic annotation; ISS sequence or structural similarity

Genes annotated directly (8):
- P62802: involved in, IBA
- H3C14 (H3 clustered histone 14): involved in, IBA; IEA
- HMGB2 (high mobility group box 2): involved in, IDA PMID:2465778; IEA
- CHAF1B: involved in, IBA
- SOX9 (SRY-box transcription factor 9): involved in, IEA; ISS
- HMGB1 (high mobility group box 1): involved in, IDA PMID:2465778; IEA
- SPTY2D1 (SPT2 chromatin protein domain containing 1): involved in, IBA; IEA
- CHAF1A: involved in, IBA

Genes annotated directly: involved in, IEA (31):
A0A287A7T3 A0A5G2QK72 A0A8W4FCQ5 A0A8W4FG93 CHRAC1 GRWD1 H1-0 H1-10 H1-3 H1-6 H1-8 HP1BP3 KAT6A KAT6B LOC106506652 MACROH2A1 MACROH2A2 NAA60 NEFH NPM1 PADI4 POLE3 RSF1 SART3 SET
SHPRH SMARCA5 TSPYL1 TSPYL2 TSPYL4 TSPYL5

Genes annotated directly: involved in, IEA; IBA (5):
A0A287BC38, NAP1L1, NAP1L4, NAP1L3, NAP1L2

GO term: nucleosome assembly
The aggregation, arrangement and bonding together of a nucleosome, the beadlike structural units of eukaryotic chromatin composed of histones and DNA.
Identifier: GO:0006334
Synonyms: nucleosome modeling
Parent terms: is a nucleosome organization; is a protein-DNA complex assembly; part of chromatin organization
